GO Biological Process Annotations 2023
Organism: Homo sapiens
Source: Harmonizome
curated annotations of genes with biological processes

## intestinal epithelial structure maintenance
A tissue homeostatic process required for the maintenance of the structure of the intestinal epithelium. (Gene Ontology, GO_0060729)
Genes: IL10RA, INAVA, SOX9, TLR4

## tyrosine catabolic process
The chemical reactions and pathways resulting in the breakdown of tyrosine, an aromatic amino acid, 2-amino-3-(4-hydroxyphenyl)propanoic acid. (Gene Ontology, GO_0006572)
Genes: FANCA, HPD, IL4I1, TAT

## regulation of modification of synaptic structure
Genes: ABL1, CLN3, EPHA4, GRIPAP1, RHOA

## regulation of ribonucleoprotein complex localization
Genes: AKAP8L, IWS1, NSUN2, SETD2, SUPT6H, TPR

## SCF complex assembly
The aggregation, arrangement and bonding together of a set of components to form the SKP1-Cullin/Cdc53-F-box protein ubiquitin ligase (SCF) complex. (Gene Ontology, GO_0010265)
Genes: CAND1, CAND2

## positive regulation of primary miRNA processing
Genes: BMP4, TGFB1

## mitochondrial mRNA 3'-end processing
Genes: PNPT1

## lateral mesoderm development
The process whose specific outcome is the progression of the lateral mesoderm over time, from its formation to the mature structure. (Gene Ontology, GO_0048368)
Genes: DAND5, MESP1, SHH, SMO

## regulation of mRNA binding
Any process that modulates the frequency, rate or extent of mRNA binding. (Gene Ontology, GO_1902415)
Genes: EIF3C, EIF3D, EIF3E, FMR1, LARP6, SEPTIN14P20

## olfactory nerve development
The process whose specific outcome is the progression of the olfactory nerve over time, from its formation to the mature structure. The olfactory nerve is a collection of sensory nerve rootlets that extend down from the olfactory bulb to the olfactory mucosa of the upper parts of the nasal cavity. This nerve conducts odor information to the brainstem. (Gene Ontology, GO_0021553)
Genes: CNGB1, SALL1, SLC24A4

## peripheral nervous system neuron development
The process whose specific outcome is the progression of a neuron whose cell body is located in the peripheral nervous system, from initial commitment of the cell to a neuronal fate, to the fully functional differentiated neuron. (Gene Ontology, GO_0048935)
Genes: ETV1, ISL1, ISL2, POU4F1, RUNX1, RUNX3

## DNA replication-dependent chromatin disassembly
Genes: ING4, ING5, KAT7

## polyuridylation-dependent mRNA catabolic process
The chemical reactions and pathways resulting in the breakdown of a messenger RNA (mRNA) molecule, initiated by the enzymatic addition of a sequence of uridylyl residues (polyuridylation) at the 3' end of the target mRNA. (Gene Ontology, GO_1990074)
Genes: DIS3L2, TUT4, TUT7

## negative regulation of actin binding
Genes: CRMP1

## histone H3-K9 modification
The modification of histone H3 at a lysine in position 9 of the histone. (Gene Ontology, GO_0061647)
Genes: SETDB1, SETDB2

## positive regulation of intermediate filament depolymerization
Any process that activates or increases the frequency, rate or extent of intermediate filament depolymerization. (Gene Ontology, GO_0030844)
Genes: NES

## intracellular mRNA localization
Any process in which mRNA is transported to, or maintained in, a specific location within the cell. (Gene Ontology, GO_0008298)
Genes: BICD1, MEX3D, ZNF385A

## membrane raft localization
Any process in which membrane rafts are transported to, or maintained in, a specific location. Membrane rafts are small (10-200 nm), heterogeneous, highly dynamic, sterol- and sphingolipid-enriched membrane domains that compartmentalize cellular processes. (Gene Ontology, GO_0051665)
Genes: NAXE, RALA, YJEFN3

## protein-DNA complex remodeling
Genes: TAF8

## endothelial cell-cell adhesion
The attachment of an endothelial cell to another endothelial cell via adhesion molecules. (Gene Ontology, GO_0071603)
Genes: CCN3, JUP, THBS4

## regulation of antigen processing and presentation
Any process that modulates the frequency, rate, or extent of antigen processing and presentation. (Gene Ontology, GO_0002577)
Genes: FCGR2B, LILRB2, WAS, YTHDF1

## integrin biosynthetic process
The chemical reactions and pathways resulting in the formation of integrins, a large family of transmembrane proteins that act as receptors for cell-adhesion molecules. (Gene Ontology, GO_0045112)
Genes: COL5A1

## polysaccharide metabolic process
The chemical reactions and pathways involving a polysaccharide, a polymer of many (typically more than 10) monosaccharide residues linked glycosidically. (Gene Ontology, GO_0005976)
Genes: CHST1, CHST7, EXT1, EXT2, FUT9

## pyroptosome complex assembly
Genes: AIM2, MEFV

## peripheral nervous system neuron differentiation
Genes: ETV1, ISL2, POU4F1, RUNX1, RUNX3

## regulation of DNA double-strand break processing
Genes: HELB

## mitochondrial mRNA catabolic process
The chemical reactions and pathways resulting in the breakdown of mRNA transcribed from the mitochondrial genome and occurring in the mitochondrion. (Gene Ontology, GO_0000958)
Genes: PDE12, PNPT1, SUPV3L1

## ESCRT III complex assembly
Genes: CHMP6

## olfactory bulb interneuron development
The process whose specific outcome is the progression of an interneuron residing in the olfactory bulb, from its initial commitment, to the fully functional differentiated cell. (Gene Ontology, GO_0021891)
Genes: ROBO2, WNT5A

## telomerase holoenzyme complex assembly
Genes: HSP90AA1, HSP90AB1, PTGES3, TNIP1

